Organism: Homo sapiens
Source: MSigDB 2026.2.Hs, GO biological process

Members (137):
- ABAT (4-aminobutyrate aminotransferase)
- ACE2 (angiotensin converting enzyme 2)
- ADORA1 (adenosine A1 receptor)
- ADORA2A (adenosine A2a receptor)
- ARL6IP1 (ARL6 interacting reticulophagy regulator 1)
- ARL6IP5 (ARF like GTPase 6 interacting protein 5)
- ATP1A2 (ATPase Na+/K+ transporting subunit alpha 2)
- AVP (arginine vasopressin)
- AVPR1A (arginine vasopressin receptor 1A)
- BEST1 (bestrophin 1)
- CLN3 (CLN3 lysosomal/endosomal transmembrane protein, battenin)
- CLTRN (collectrin, amino acid transport regulator)
- CTNS (cystinosin, lysosomal cystine transporter)
- DTNBP1 (dystrobrevin binding protein 1)
- GABBR1 (gamma-aminobutyric acid type B receptor subunit 1)
- GIPC1 (GIPC PDZ domain containing family member 1)
- GJA1 (gap junction protein alpha 1)
- GRM2 (glutamate metabotropic receptor 2)
- GRM7 (glutamate metabotropic receptor 7)
- ITGB1 (integrin subunit beta 1)
- KCNK1 (potassium two pore domain channel subfamily K member 1)
- KCNK2 (potassium two pore domain channel subfamily K member 2)
- KMO (kynurenine 3-monooxygenase)
- LEP (leptin)
- LLGL2 (LLGL scribble cell polarity complex component 2)
- LRRC8A (leucine rich repeat containing 8 VRAC subunit A)
- LRRC8B (leucine rich repeat containing 8 VRAC subunit B)
- LRRC8C (leucine rich repeat containing 8 VRAC subunit C)
- LRRC8D (leucine rich repeat containing 8 VRAC subunit D)
- LRRC8E (leucine rich repeat containing 8 VRAC subunit E)
- MFSD12 (major facilitator superfamily domain containing 12)
- NHERF1 (NHERF family PDZ scaffold protein 1)
- NPY5R (neuropeptide Y receptor Y5)
- NTSR1 (neurotensin receptor 1)
- PER2 (period circadian regulator 2)
- PNOC (prepronociceptin)
- PRAF2 (PRA1 domain family member 2)
- RAB3GAP1 (RAB3 GTPase activating protein catalytic subunit 1)
- RGS2 (regulator of G protein signaling 2)
- RGS4 (regulator of G protein signaling 4)
- SFXN1 (sideroflexin 1)
- SFXN2 (sideroflexin 2)
- SFXN3 (sideroflexin 3)
- SLC12A2 (solute carrier family 12 member 2)
- SLC15A4 (solute carrier family 15 member 4)
- SLC16A10 (solute carrier family 16 member 10)
- SLC16A2 (solute carrier family 16 member 2)
- SLC17A6 (solute carrier family 17 member 6)
- SLC17A7 (solute carrier family 17 member 7)
- SLC17A8 (solute carrier family 17 member 8)
- SLC1A1 (solute carrier family 1 member 1)
- SLC1A2 (solute carrier family 1 member 2)
- SLC1A3 (solute carrier family 1 member 3)
- SLC1A4 (solute carrier family 1 member 4)
- SLC1A5 (solute carrier family 1 member 5)
- SLC1A6 (solute carrier family 1 member 6)
- SLC1A7 (solute carrier family 1 member 7)
- SLC22A2 (solute carrier family 22 member 2)
- SLC22A4 (solute carrier family 22 member 4)
- SLC25A12 (solute carrier family 25 member 12)
- SLC25A13 (solute carrier family 25 member 13)
- SLC25A15 (solute carrier family 25 member 15)
- SLC25A18 (solute carrier family 25 member 18)
- SLC25A2 (solute carrier family 25 member 2)
- SLC25A22 (solute carrier family 25 member 22)
- SLC25A26 (solute carrier family 25 member 26)
- SLC25A29 (solute carrier family 25 member 29)
- SLC25A38 (solute carrier family 25 member 38)
- SLC25A45 (solute carrier family 25 member 45)
- SLC32A1 (solute carrier family 32 member 1)
- SLC36A1 (solute carrier family 36 member 1)
- SLC36A2 (solute carrier family 36 member 2)
- SLC36A3 (solute carrier family 36 member 3)
- SLC36A4 (solute carrier family 36 member 4)
- SLC38A1 (solute carrier family 38 member 1)
- SLC38A10 (solute carrier family 38 member 10)
- SLC38A11 (solute carrier family 38 member 11)
- SLC38A2 (solute carrier family 38 member 2)
- SLC38A3 (solute carrier family 38 member 3)
- SLC38A4 (solute carrier family 38 member 4)
- SLC38A5 (solute carrier family 38 member 5)
- SLC38A6 (solute carrier family 38 member 6)
- SLC38A7 (solute carrier family 38 member 7)
- SLC38A8 (solute carrier family 38 member 8)
- SLC38A9 (solute carrier family 38 member 9)
- SLC3A1 (solute carrier family 3 member 1)
- SLC3A2 (solute carrier family 3 member 2)
- SLC43A1 (solute carrier family 43 member 1)
- SLC43A2 (solute carrier family 43 member 2)
- SLC47A1 (solute carrier family 47 member 1)
- SLC66A1 (solute carrier family 66 member 1)
- SLC66A1LP (solute carrier family 66 member 1 like, pseudogene)
- SLC6A1 (solute carrier family 6 member 1)
- SLC6A11 (solute carrier family 6 member 11)
- SLC6A12 (solute carrier family 6 member 12)
- SLC6A13 (solute carrier family 6 member 13)
- SLC6A14 (solute carrier family 6 member 14)
- SLC6A15 (solute carrier family 6 member 15)
- SLC6A16 (solute carrier family 6 member 16)
- SLC6A17 (solute carrier family 6 member 17)
- SLC6A19 (solute carrier family 6 member 19)
- SLC6A2 (solute carrier family 6 member 2)
- SLC6A20 (solute carrier family 6 member 20)
- SLC6A3 (solute carrier family 6 member 3)
- SLC6A4 (solute carrier family 6 member 4)
- SLC6A5 (solute carrier family 6 member 5)
- SLC6A6 (solute carrier family 6 member 6)
- SLC6A7 (solute carrier family 6 member 7)
- SLC6A8 (solute carrier family 6 member 8)
- SLC6A9 (solute carrier family 6 member 9)
- SLC7A1 (solute carrier family 7 member 1)
- SLC7A10 (solute carrier family 7 member 10)
- SLC7A11 (solute carrier family 7 member 11)
- SLC7A13 (solute carrier family 7 member 13)
- SLC7A14 (solute carrier family 7 member 14)
- SLC7A2 (solute carrier family 7 member 2)
- SLC7A3 (solute carrier family 7 member 3)
- SLC7A4 (solute carrier family 7 member 4)
- SLC7A5 (solute carrier family 7 member 5)
- SLC7A5P1 (solute carrier family 7 member 5 pseudogene 1)
- SLC7A5P2 (solute carrier family 7 member 5 pseudogene 2)
- SLC7A6 (solute carrier family 7 member 6)
- SLC7A7 (solute carrier family 7 member 7)
- SLC7A8 (solute carrier family 7 member 8)
- SLC7A9 (solute carrier family 7 member 9)
- SLCO3A1 (solute carrier organic anion transporter family member 3A1)
- SLCO5A1 (solute carrier organic anion transporter family member 5A1)
- STXBP1 (syntaxin binding protein 1)
- SYT4 (synaptotagmin 4)
- TMEM44 (transmembrane protein 44)
- TNF (tumor necrosis factor)
- TSPO2 (translocator protein 2)
- TTYH1 (tweety family member 1)
- TTYH2 (tweety family member 2)
- TTYH3 (tweety family member 3)
- UCP2 (uncoupling protein 2)
- VPS54 (VPS54 subunit of GARP complex)

Gene set: GOBP_AMINO_ACID_TRANSPORT
amino acid transport
Exact source: GO:0006865
